primary cerebellar degeneration
Xenopus tropicalis, Alliance of Genome Resources disease annotations

A heterogenous group of degenerative syndromes marked by progressive cerebellar dysfunction either in isolation or combined with other neurologic manifestations. Sporadic and inherited subtypes occur. Inheritance patterns include autosomal dominant, autosomal recessive, and X-linked.

Identifier: DOID:9277
Synonyms: corticostriatal spinal degeneration; corticostriatal-spinal degenerations; Early Onset Cerebellar Ataxia; Familial Spinocerebellar Degeneration; familial spinocerebellar degenerations; Hereditary Spinocerebellar Degeneration
Parent terms: is a neurodegenerative disease; is a cerebellar disease; is a spinal cord disease; is a Nervous System Heredodegenerative Disorders
Child terms with annotated genes: infantile cerebellar-retinal degeneration (1); neurodevelopmental disorder with cerebellar atrophy and motor dysfunction (1); cerebellar atrophy, developmental delay, and seizures (1); cerebellar atrophy with seizures and variable developmental delay (1); autosomal recessive spinocerebellar ataxia 2 (1); autosomal recessive spinocerebellar ataxia 19 (1); Galloway-Mowat syndrome (10); cerebellar atrophy, visual impairment, and psychomotor retardation (1); Friedreich ataxia (2); olivopontocerebellar atrophy (8); Spinocerebellar Ataxias (179)
Evidence codes: IEA electronic annotation

Associated genes (9):
- atxn10 (ataxin 10): implicated via orthology, IEA based on ATXN10 (Hsa)
- cacna1a (calcium channel, voltage-dependent, P/Q type, alpha 1A subunit): implicated via orthology, IEA based on CACNA1A (Hsa) | marker via orthology, IEA based on CACNA1A (Hsa)
- casp7 (caspase 7): implicated via orthology, IEA based on CASP7 (Hsa)
- optn (optineurin): marker via orthology, IEA based on OPTN (Hsa)
- pitrm1 (pitrilysin metallopeptidase 1): implicated via orthology, IEA based on CYM1 (Sce)
- ppp2r2b (protein phosphatase 2 regulatory subunit B, beta): implicated via orthology, IEA based on PPP2R2B (Hsa)
- prkcg (protein kinase C gamma): implicated via orthology, IEA based on PRKCG (Hsa)
- sil1 (SIL1 nucleotide exchange factor): implicated via orthology, IEA based on SIL1 (Hsa)
- tbp (TATA-box binding protein): implicated via orthology, IEA based on TBP (Hsa)

Further genes annotated to more specific terms (187):
aars1 aars2 abcb7 aco2 afg3l2 agtr1 ankfy1 ano10 aptx atcay atg5 atg7 atm atn1 atp2b3 atp8a2 atr atxn1l atxn2 atxn2l atxn3 atxn7 atxn7l1 bak1 bax
bean1 becn1 brf1 ca8 cacna1e cacna1g cacna2d2 cacnb4 camta1 caprin1 ccdc88c chp1 coa7 coq4 coq8a coq8b cwf19l1 dab1 dnajc19 dnmt1 eef2 eef2.2 elovl4 elovl5 emc1
fat2 fgf14 frmd4a fxn gdap2 gemin5 gfpt1 gfpt2 gon7 grid2 grm1 hdac4 hsp70 hspa1a hspa1b hspa1l hspa2 hspa8 ifng ift140 il6 itm2b itpr1 itpr2 itpr3
kars1 kcnd3 kcnma1 kif1c l2hgdh lage3 LOC100494223 LOC100496215 LOC100497714 mars2 mme mre11 msto1 mtpap nkx6-2 nop56 nptx1 nup107 nup133 osgep pcna pdyn pik3r5 pld3 pmpca
pnkp pnpla6 pnpla7 pnpt1 polg polg2 polr3b ppp2r2a ppp2r2c ppp2r2d prdx3 pum1 rab3a rere rfc1 rnf216 rpgrip1l rubcn sacs samd9l scyl1 setx skor2 slc18a2 slc1a1
slc1a3 slc1a4 slc1a5 slc1a6 slc1a7 slc9a1 snx13 snx14 snx25 sptb sptbn1 sptbn2 sptbn4 stub1 syne1 syt14 tardbp tbpl2 tdp1 tdp2 tgm3l.4 tgm6 th thap11 thg1l
top1mt tp53 tp53rk tp63 tp73 tpp1 tprkb trpc3 ttbk2 tuba4a tubb tubb1 tubb2b tubb3 tubb4a tubb4b tubb6 twnk uba5 ufm1 vamp1 vldlr vps11 vps13a vps13c
vps13d vps41 vwa3b wdr4 wdr73 wdr81 wwox xrcc1 yrdc zfhx2 zfhx3 zfhx4
